Disease: primary ovarian insufficiency 12
Species: Xenopus tropicalis
Database: Alliance of Genome Resources disease annotations
Description: A primary ovarian insufficiency that has material basis in homozygous mutation in the SYCE1 gene on chromosome 10q26.
Identifier: DOID:0080869
Synonyms: POF12; premature ovarian failure 12
Parent terms: is a autosomal recessive disease; is a primary ovarian insufficiency
Evidence codes: IEA electronic annotation

Associated genes (1):
- syce1 (synaptonemal complex central element protein 1): implicated via orthology, IEA based on SYCE1 (Hsa), Syce1 (Mmu)
